autosomal dominant nonsyndromic deafness 34
Homo sapiens, Alliance of Genome Resources disease annotations

An autosomal dominant nonsyndromic deafness that has material basis in heterozygous mutation in the NLRP3 gene on chromosome 1q44.

Identifier: DOID:0080270
Synonyms: autosomal dominant deafness 34 with or without inflammation; DFNA34
Parent terms: is a autosomal dominant nonsyndromic deafness
Evidence codes: IAGP association of genotype and phenotype

Associated genes (1):
- NLRP3 (NLR family pyrin domain containing 3): implicated, IAGP
